autosomal dominant intellectual developmental disorder 19
Rattus norvegicus, Alliance of Genome Resources disease annotations

An autosomal dominant intellectual developmental disorder that has material basis in an autosomal dominant mutation of the CTNNB1 gene on chromosome 3p22.1.

Identifier: DOID:0070049
Synonyms: autosomal dominant mental retardation 19; autosomal dominant non-syndromic intellectual disability 19; CTNNB1-RELATED SYNDROMIC INTELLECTUAL DISABILITY; MRD19; NEDSDV; neurodevelopmental disorder with spastic diplegia and visual defects
Parent terms: is a autosomal dominant intellectual developmental disorder
Evidence codes: IEA electronic annotation

Associated genes (1):
- Ctnnb1 (catenin beta 1): implicated via orthology, IEA based on CTNNB1 (Hsa)
